Leuconostoc mesenteroides: curated Gene Ontology annotations
Source: UniProt-GOA
Evidence codes: EXP inferred from experiment; IDA direct assay

NAD binding (molecular function, GO:0051287)
- mleS (Malolactic enzyme): enables, IDA PMID:16345941

carboxy-lyase activity (molecular function, GO:0016831)
- mleS: enables, IDA PMID:16345941

glucose-6-phosphate dehydrogenase activity (molecular function, GO:0004345)
- zwf (Glucose-6-phosphate 1-dehydrogenase): enables, EXP PMID:11106478

malolactic enzyme activity (molecular function, GO:0043883)
- mleS: enables, EXP PMID:16345941

manganese ion binding (molecular function, GO:0030145)
- mleS: enables, IDA PMID:16345941

L-malate catabolic process (biological process, GO:0043464)
- mleS: involved in, IDA PMID:16345941
